Transcription factor: Dll (Distal-less)
Organism: Drosophila melanogaster
Source: TFLink, small- and large-scale evidence

Targets (11):
ss, CG12290, Pde8, CG11658, Ccdc56, Trf2, dve, noc, Dll, mtTFB1, bab2
